Factor: HES1 (hes family bHLH transcription factor 1)
Organism: Homo sapiens
Source: GTRD 20.06 (part 2 of 2)
Method: at least one ChIP-seq meta-cluster of the factor in the promoter, -1000 to +100 bp from the transcription start site

Bound genes, continued:
H4C11, H4C3, H6PD, HACE1, HAGHL, HAL, HAPSTR1, HARS1, HARS2, HAUS8, HBP1, HCFC1R1, HCFC2, HCN1, HCP5, HDAC4, HDAC4-AS1, HDAC5, HDAC6, HDGF, HDLBP, HDX, HEATR5A, HECTD4, HEG1,
HELB, HELLS, HELZ2, HEMGN, HERC1, HERC2P2, HERC3, HERC4, HES1, HES4, HEXA, HEXA-AS1, HEXIM1, HFM1, HGF, HHIP, HIBADH, HID1, HIKESHI, HILPDA, HILPDA-AS1, HIRIP3, HISLA, HIVEP2, HIVEP3,
HK1, HLA-DPB2, HLA-DRA, HM13, HMBOX1, HMBS, HMG20A, HMG20B, HMGB1, HMGB3P15, HMGB3P25, HMX3, HNF4A, HNF4G, HNMT, HNRNPA0, HNRNPA1P64, HNRNPA2B1, HNRNPA3P17, HNRNPAB, HNRNPD, HNRNPDL, HNRNPF, HNRNPH1, HNRNPK,
HNRNPL, HNRNPLL, HNRNPR, HNRNPUL2, HNRNPUL2-BSCL2, HOMER3, HOOK2, HOXA-AS3, HOXA10-HOXA9, HOXA11-AS, HOXA13, HOXA3, HOXA9, HOXB-AS3, HOXB3, HOXB9, HOXC6, HOXC9, HP1BP3, HPCAL1, HPF1, HPN, HPS5, HR, HRAS,
HRCT1, hsa-mir-423, HSD11B1-AS1, HSD11B1L, HSD17B2, HSD17B4, HSDL2, HSF2, HSP90AA1, HSPA13, HSPA2, HSPA2-AS1, HSPA8P13, HSPA8P6, HSPA9, HSPE1P28, HSPH1, HTN1, HTR2B, HTRA2, HTT, HYLS1, IBA57-DT, IBSP, ICAM2,
ICAM4-AS1, ICAM5, ICE1, ID1, ID2, IDH1, IDH3A, IDI1, IER2, IER3, IFI16, IFI44L, IFNA10, IFNA14, IFNAR1, IFNGR1, IFRD1, IFRD2, IFT172, IFT20, IFT46, IFT80, IFTAP, IGBP1P3, IGF1R,
IGF2BP3, IGFBP3, IGHMBP2, IGHV3-30-2, IGHVIII-67-2, IGLJCOR18, IGLVI-42, IGSF10, IK, IL15, IL18RAP, IL1R1, IL1RN, IL23R, IL5, IL6ST, ILF3, ILF3-DT, ILK, IMMP2L, IMP3, IMPA2, IMPDH1, IMPG2, ING3,
INHA, INHBE, INO80E, INPP5A, INSIG1, INSM1, INTS1, INTS5, INTS6, INTS6-AS1, INTS9, INVS, IPO11, IPO5, IQCF1, IQCF3, IQCF4P, IQCH-AS1, IQGAP1, IQGAP2, IREB2, IRF2, IRF2-DT, IRF7, IRS1,
ISCA1, ISG15, ISG20, ISL1, IST1, ITFG1, ITFG2, ITGA2, ITGA4, ITGA9-AS1, ITGB5, ITIH4, ITLN1, ITM2A, ITM2B, ITPR1, ITPR1-DT, ITPRID2, IVNS1ABP, JADE1, JAKMIP1, JAKMIP1-DT, JAM3, JARID2, JMJD1C,
JMJD6, JOSD1, JOSD2, JPT2, JUNB, KANSL3, KASH5, KAT14, KATNA1, KATNAL1, KATNAL2, KATNBL1, KAZALD1, KAZN, KBTBD2, KBTBD6, KBTBD6-DT, KBTBD7, KCNAB2, KCNC3, KCNH2, KCNH6, KCNIP2, KCNJ1, KCNK1,
KCNQ3, KCTD1, KCTD10, KCTD13, KCTD16, KCTD19, KCTD21, KCTD9, KDM1A, KDM2A, KDM3A, KDM4B, KDM4C, KDM5C, KDM6B, KDM7A, KDM7A-DT, KDSR, KEAP1, KHNYN, KIAA0586, KIAA1328, KIAA2013, KIF20A, KIF23,
KIF23-AS1, KIF26A, KIRREL2, KLF10, KLF11, KLF13, KLF3, KLF5, KLF6, KLHDC8A, KLHL20, KLHL22, KLHL31, KLHL7, KLRC3, KLRC4, KMT2B, KMT5A, KMT5B, KNL1, KPNA2, KPNA3, KPNB1, KREMEN2, KRIT1,
KRR1, KRT18P20, KRT36, KRT77, KRT8, KRT8P18, KRTAP1-4, KRTAP19-6, KRTAP2-4, KRTAP20-2, KRTAP21-4P, KRTAP23-1, KRTAP3-1, KRTAP7-1, KRTCAP3, KSR2, KTN1, KTN1-AS1, LACC1, LACTB2, LAGE3, LAMA3, LAMA4, LAMB4, LAMP1,
LAMTOR2, LAMTOR5, LAMTOR5-AS1, LAPTM4B, LARGE1, LARP1B, LARS1, LASP1, LATS1, LBHD1, LBR, LCMT1, LCMT1-AS1, LCORL, LCP1, LDAH, LDHA, LDLRAD4, LEF1, LEF1-AS1, LEO1, LETM1, LETR1, LFNG, LGALS12,
LGALS3, LGALSL, LGMN, LGR5, LIG1, LIG3, LIME1, LIN37, LIN54, LINC-PINT, LINC00261, LINC00348, LINC00358, LINC00364, LINC00383, LINC00458, LINC00471, LINC00515, LINC00540, LINC00547, LINC00587, LINC00656, LINC00705, LINC00841, LINC00879,
LINC00886, LINC00957, LINC00958, LINC00964, LINC00971, LINC00972, LINC01013, LINC01047, LINC01069, LINC01101, LINC01124, LINC01126, LINC01264, LINC01270, LINC01293, LINC01315, LINC01342, LINC01381, LINC01435, LINC01446, LINC01460, LINC01492, LINC01553, LINC01565, LINC01619,
LINC01676, LINC01679, LINC01695, LINC01730, LINC01733, LINC01737, LINC01767, LINC01778, LINC01876, LINC01903, LINC02015, LINC02026, LINC02028, LINC02098, LINC02139, LINC02159, LINC02166, LINC02201, LINC02226, LINC02231, LINC02240, LINC02253, LINC02268, LINC02316, LINC02352,
LINC02356, LINC02367, LINC02418, LINC02499, LINC02673, LINC02682, LINC02772, LINC02790, LINC02846, LINC02863, LINC02889, LINC02980, LINC02983, LINC03023, LIPI, LIPT1, LITAF, LMLN, LMNA, LMNB1, LMNB1-DT, LMNB2, LMNTD2, LMO7, LMTK3,
LNCATV, LNCMB1, LNPEP, LNPK, LOC100129144, LOC100131011, LOC100286962, LOC100288233, LOC100419458, LOC100419685, LOC100420298, LOC100420802, LOC100420803, LOC100420981, LOC100421259, LOC100421308, LOC100422587, LOC100422614, LOC100533634, LOC101926964, LOC101927793, LOC101927896, LOC101928893, LOC101929566, LOC105369167,
LOC105369187, LOC105369308, LOC105370169, LOC105370473, LOC105370769, LOC105370777, LOC105371006, LOC105372173, LOC105372710, LOC105372738, LOC105373888, LOC105375523, LOC105375743, LOC105378073, LOC105378305, LOC105379327, LOC107984643, LOC107984948, LOC107985101, LOC107986453, LOC124900174, LOC124900179, LOC124900193, LOC124900228, LOC124900275,
LOC124900422, LOC124900430, LOC124900498, LOC124900518, LOC124900551, LOC124900556, LOC124901194, LOC124901355, LOC124901507, LOC124901635, LOC124902178, LOC124902567, LOC124903418, LOC124903419, LOC124904154, LOC124906141, LOC646012, LOC647132, LONP1, LONP2, LONRF3, LPGAT1P1, LPIN1, LPIN2, LPXN,
LRFN3, LRIG1, LRIG3, LRMDA, LRP11-AS1, LRP2BP, LRP4-AS1, LRP6, LRRC36, LRRC37A5P, LRRC47, LRRC49, LRRC52-AS1, LRRC56, LRRC58, LRRC59, LRRC61, LRRC63, LRRC71, LRSAM1, LSG1, LSM11, LSM14A, LSM14B, LSM8,
LSR, LTA4H, LTAP1, LTBP1, LTBP4, LTBR, LTO1, LUC7L, LUC7L2, LVRN, LY6S-AS1, LYL1, LYN, LYPLAL1, LYPLAL1-DT, LYSMD1, LYST, LZTFL1, MACIR, MAD2L1BP, MADCAM1, MADD, MAF1, MAFK, MAGI1-AS1,
MALAT1, MAML1, MAML3, MAMSTR, MAN1C1, MAN2A2, MAN2C1, MANBA, MAOA, MAP1B, MAP1LC3B, MAP2K2, MAP3K1, MAP3K19, MAP3K4, MAP3K5, MAP3K8, MAP4K3, MAP4K4, MAP4K5, MAP7, MAPK1, MAPK6, MAPK6-DT, MAPK8,
MAPKAP1, MAPKAPK5, MAPKAPK5-AS1, MARCHF10-AS1, MARCHF2, MARCHF3, MARCHF6, MARCHF6-DT, MARF1, MARK2P10, MARK2P4, MARK2P5, MARK3, MARS1, MARVELD1, MASCRNA, MAST2, MAST4, MATCAP1, MATR3, MAU2, MAX, MAZ, MBD5, MBD6,
MBIP, MBLAC2, MBTD1, MCC, MCF2L2, MCM2, MCM6, MCM9, MCMBP, MCOLN1, MCRIP2, MCTS1, MDC1, MDGA2, MDH1, MDM2, MDN1, ME1, MECOM, MED11, MED15, MEF2A, MEF2C, MEIOB, MELK,
MEMO1, MEN1, MEPCE, MEST, MET, Metazoa_SRP, METTL14, METTL21A, METTL23, METTL25, METTL26, METTL9, MEX3B, MEX3C, MFSD11, MFSD8, MGA, MGAT1, MGAT4C, MGST3, MIA2, MIB2, MICA, MICA-AS1, MICOS13,
MICU1, MICU2, MID1IP1, MIDEAS, MIEN1, MIER1, MILIP, MIMS1, MINDY2, MINDY2-DT, MINPP1, MIOS, MIPEP, MIPOL1, MIR101-1, MIR1205, MIR1225, MIR1245A, MIR1263, MIR1270, MIR130AHG, MIR17HG, MIR1915, MIR1915HG, MIR1972-1,
MIR2052, MIR22HG, MIR300, MIR302F, MIR3131, MIR3142HG, MIR3178, MIR3189, MIR3681HG, MIR3685, MIR3688-1, MIR375, MIR3913-1, MIR4252, MIR4441, MIR4456, MIR4458HG, MIR4470, MIR4471, MIR4500HG, MIR4512, MIR4670, MIR4673, MIR4706, MIR4729,
MIR4754, MIR4766, MIR504, MIR5188, MIR548AB, MIR548AL, MIR548AS, MIR548AW, MIR548F1, MIR548G, MIR548X2, MIR550A1, MIR5696, MIR5707, MIR615, MIR638, MIR653, MIR6821, MIR7156, MIR760, MIR770, MIR7976, MITF, MIXL1, MKRN2,
MLC1, MLEC, MLLT1, MLLT10, MLLT3, MLST8, MMACHC, MMADHC, MMP12, MMP2, MMRN1, MMS22L, MNT, MOB4, MOGAT3, MORC1, MORF4L1, MPDZ, MPHOSPH6, MPHOSPH9, MPI, MPLKIP, MPP1, MPPE1, MPV17,
MPZL1, MRAS, MRFAP1, MRFAP1L1, MRGPRX9P, MRLN, MRM3, MROH1, MRPL20-AS1, MRPL21, MRPL24, MRPL46, MRPL54, MRPS11, MRPS25, MRPS27, MRPS35P2, MRPS6, MRPS9-AS2, MRRF, MS4A10, MSH5, MSH5-SAPCD1, MSH6, MSI2,
MSL2, MSRB2, MSTN, MT-ATP6, MT-CO1, MT-CO3, MT-ND3, MT-ND4, MT-ND4L, MT-RNR2, MT-TA, MT-TC, MT-TG, MT-TN, MT-TQ, MT-TR, MT-TT, MT-TV, MT-TW, MT-TY, MT1F, MT1X, MT2A, MTBP, MTCH2,
MTCH2P4, MTCL1, MTCL2, MTCO1P24, MTERF3, MTHFD1L, MTHFD1P1, MTHFD2, MTHFR, MTHFS, MTMR1, MTMR10, MTMR6, MTMR9, MTND4P28, MTREX, MTRF1, MTRFR, MTRR, MTUS1, MTUS1-DT, MTX2, MUC19, MUTYH, MVB12A,
MXD3, MXI1, MYADM, MYB, MYBL1, MYCBP2, MYCBP2-AS1, MYH10, MYLK, MYO10, MYO15B, MYO18A, MYO19, MYO1B, MYO1B-AS1, MYO5A, MYO5B, MYO9A, MYO9B, MYRIP, MYSM1, MZF1, N4BP2L2, NAA15, NAA16,
NAA38, NAA40, NAA50, NAALADL2, NABP2, NACA2, NACA4P, NADK2, NAF1, NAGLU, NAMPT, NAMPT-AS1, NAP1L4, NAPA, NAPEPLD, NAPRT, NAT10, NAV3, NBEA, NBEAL1, NBN, NBPF1, NBPF11, NBR1, NCAPG2,
NCBP1, NCKAP1, NCLN, NCOA2, NCOA4, NCOA7, NCOR2, NCR3LG1, NDC1, NDE1, NDRG1, NDUFA2, NDUFA3, NDUFA5, NDUFAF1, NDUFAF7, NDUFB1, NDUFB9, NDUFS2, NDUFS4, NDUFS7, NDUFV2-AS1, NDUFV3, NEAT1, NEB,
NECAP2, NECTIN2, NEDD4, NEDD4L, NEGR1, NEK11, NEK2, NEK7, NEK8, NELFCD, NEO1, NETO1, NEURL1, NEUROG1, NEUROG2, NEUROG3, NEXN, NF1P6, NF2, NFATC2IP, NFATC3, NFE2, NFE2L2, NFIA, NFIB,
NFIX, NFKB2, NFKBIA, NFKBIZ, NFX1, NFXL1, NGRN, NHEJ1, NHERF2, NHSL1, NIBAN3, NISCH, NKAIN1, NKD1, NKIRAS1, NMBR, NME7, NMT1, NMUR2, NOL10, NOL7, NOL8, NOP10, NOP14, NOP16,
NPAT, NPEPPS, NPM1P30, NPM1P39, NPM2, NPRL2, NR0B2, NR1D1, NR1D2, NR1H3, NR2C1, NR2F1, NR2F6, NR4A1, NR5A2, NR6A1, NRAS, NRBP1, NREP, NRG4, NRN1, NRP2, NRSN2-AS1, NRXN1, NRXN2,
NSD3, NSL1, NSRP1, NSUN3, NT5C3A, NTAN1, NTHL1, NTMT1, NTS, NUB1, NUCB2, NUDCD1, NUDT13, NUDT19, NUDT3, NUDT9, NUP155, NUP205, NUP42, NUP43, NUP50, NUP50-DT, NUP58, NUS1, NUTF2,
NUTM1, NUTM2A-AS1, NVL, NWD1, NXF5, NXN, NXPE1, NXPE2, NXPE3, OBI1, OBI1-AS1, OBSL1, OCIAD1, OCLN, ODAD1, ODAD2, ODF2, ODR4, OLFM3, OMA1, OPA1, OR10Q2P, OR10T1P, OR11K2P, OR13C3,
OR13D2P, OR1Q1, OR2A14, OR2A2, OR2A25, OR2AI1P, OR2K2, OR2U2P, OR4E2, OR4K2, OR4K3, OR4P4, OR51A7, OR51E2, OR51Q1, OR52B5P, OR56B4, OR5AN2P, OR5BE1P, OR5BR1P, OR5L1, OR5T3, OR5W1P, OR6C5P, OR6C71P,
OR6M3P, OR7A10, OR7E14P, OR7E19P, OR7E22P, OR7E23P, OR8J2, OR8K2P, ORAI1, ORMDL3, OSBP2, OSBPL10, OSBPL1A, OSBPL3, OSBPL6, OSBPL9, OSCAR, OSGIN1, OSGIN2, OSTM1, OTUD4, OTUD5, OTUD7B, OTULIN, OTULIN-DT,
OVOL2, OXSR1, P4HB, PA2G4, PABPC1, PACC1, PACRG, PACRGL, PACS1, PAFAH2, PAH, PAICS, PAIP2, PAK2, PAK3, PALD1, PAM, PANK3, PANK4, PAPOLA, PAPSS1, PARD3B, PARP1, PARP11, PARP16,
PATJ, PATL2, PAWR, PAX6, PBX1, PBX1-AS1, PBX2, PCAT7, PCBD2, PCBP4, PCCB, PCDH1, PCDH15, PCDHA11, PCDHB1-AS1, PCED1B, PCF11, PCGF1, PCGF3, PCGF5, PCLO, PCM1, PCMT1, PCMTD1, PCNT,
PCNX1, PCSK5, PCSK9, PDCD4, PDCD6, PDCD6IP, PDCD6IPP1, PDCD6IPP2, PDE3B, PDE4A, PDE4B, PDE7A, PDE7B-AS1, PDGFC, PDGFRB, PDHB, PDK1P2, PDK2, PDK3, PDPR, PDPR2P, PDS5A, PDS5B, PDXDC1, PDXDC2P,
PDXDC2P-NPIPB14P, PDXK, PDZD8, PDZRN3, PDZRN4, PEAK1, PEMT, PER1, PER2, PER3, PET117, PEX1, PEX13, PEX26, PFDN4, PFKFB2, PFKFB4, PFN1, PGAM1, PGC, PGM2, PGM2L1, PGM3, PGRMC2, PHB1,
PHC2, PHETA1, PHF11, PHF12, PHF13, PHF19, PHF20, PHF23, PHGDH, PHIP, PHLDA1, PHLDA2, PHLDB1, PHTF2, PI16, PIAS1, PIAS2, PIAS4, PICK1, PIDD1, PIERCE2, PIGC, PIGFP3, PIGK, PIGL,
PIGN, PIGW, PIK3AP1, PIK3C3, PIK3CA, PIK3IP1, PIK3R3, PIK3R4, PIKFYVE, PIM1, PIM2, PIM3, PIP5K1B, PIP5K1C, PIP5KL1, PIPOX, PIWIL4, PJA2, PJVK, PKD1, PKD1-AS1, PKM, PKNOX1, PKNOX2, PKP2,
PKP4, PLA1A, PLA2G15, PLAA, PLAAT1, PLAAT3, PLAAT5, PLAC8, PLAGL1, PLCB2, PLD6, PLEC, PLEKHA3, PLEKHA5, PLEKHA6, PLEKHA8, PLEKHA8P1, PLEKHG2, PLEKHM3, PLOD2, PLPP3, PLPPR1, PLS1, PLSCR2, PLSCR4,
PLXNB1, PMAIP1, PMPCB, PMS2, PMS2P4, PNKD, PNLIPRP2, PNN, PNPLA6, PNPLA8, PODXL, POGLUT2, POLA2, POLB, POLDIP3, POLE3, POLE4, POLG, POLG-DT, POLG2, POLH, POLK, POLM, POLR1G, POLR2B,
POLR3G, POLRMT, POM121, POMP, PON1, POT1, POU2AF1, POU2F1, POU3F2, PPAT, PPCDC, PPFIA1, PPFIA2, PPIA, PPIAP52, PPIAP65, PPIC, PPIL4, PPOX, PPP1R11, PPP1R12A, PPP1R12B, PPP1R12C, PPP1R13L, PPP1R14B,
PPP1R14B-AS1, PPP1R15A, PPP1R16A, PPP1R1B, PPP1R21, PPP1R37, PPP1R42, PPP2R3C, PPP3CB-AS1, PPP3R1, PPP4R1, PPP6R2, PPRC1, PRC1, PRCC, PRDM6, PRDX5, PRELID3BP8, PRKAB2, PRKACB, PRKAG2, PRKCI, PRKG1, PRLR, PRMT1,
PRMT9, PRORP, PROSER2-AS1, PROX1-AS1, PRPF31, PRPF40B, PRPSAP1, PRR14, PRR27, PRR29-AS1, PRR5, PRR5-ARHGAP8, PRR5L, PRR7, PRRT1B, PRRT3-AS1, PRSS12, PRTG, PRUNE2, PSEN1, PSIP1, PSMA1, PSMB9, PSMC2, PSMD6,
PSME4, PSMG1, PSPH, PTBP3, PTCD1, PTCD3, PTCH1, PTDSS1, PTDSS2, PTGES2, PTGES2-DT, PTGR2, PTK2, PTMA, PTMAP5, PTP4A2, PTPN1, PTPN12, PTPN9, PTPRG, PTPRO, PTPRQ, PTPRZ1, PUM1, PURA,
PURG, PUS1, PUS10, PWP1, PWWP3A, PXDNL, PYCR1, PYCR2, PYCR3, PYGL, PYGM, PYROXD1, QKI, QSER1, QTMAN, QTRT2, R3HDM1, R3HDM2, R3HDM2-DT, RAB10, RAB11A, RAB18, RAB1A, RAB21, RAB28,
RAB29, RAB33B-AS1, RAB3C, RAB3IP, RAB5C, RAB6A, RAB8A, RABAC1, RABGAP1L, RABGEF1, RABGGTB, RACGAP1, RACK1, RAD1, RAD17, RAD23A, RAD50, RAD9A, RALB, RALBP1, RALGAPA1, RALGAPB, RANBP1, RANBP10, RANBP3,
RANBP3-DT, RANBP9, RANGAP1, RAP1GDS1, RAPGEF6, RAPH1, RARG, RASA2, RASSF1, RASSF1-AS1, RASSF7, RBBP4, RBFA, RBFADN, RBIS, RBKS, RBL1, RBM18, RBM23, RBM27, RBM27-POU4F3, RBM28, RBM33, RBM39, RBM6,
RBMS3-AS3, RBP4, RBPJ, RBX1, RC3H1, RCAN3, RCCD1, RCHY1, RCL1, RCN1, RCN2, RCOR3, RDH12, RDX, RDXP1, RECK, REL, REL-DT, REPIN1, REPS1, RETREG2, REV1, REV3L, REXO2, RFC4,
RFESD, RFKP2, RFWD3, RFX1, RFX3, RGS13, RGS22, RHBDD3, RHBDL2, RHEB, RHOBTB3, RHOT1, RHPN2, RIC8B, RICTOR, RIDAP1, RIF1, RILP, RIMKLB, RIMS1, RINT1, RIOK1, RIT1, RITA1, RLN2,
RMC1, RMDN1, RN7SKP101, RN7SKP121, RN7SKP144, RN7SKP168, RN7SKP192, RN7SKP196, RN7SKP225, RN7SKP279, RN7SKP51, RN7SKP52, RN7SKP56, RN7SKP59, RN7SKP91, RN7SL108P, RN7SL215P, RN7SL242P, RN7SL269P, RN7SL311P, RN7SL330P, RN7SL371P, RN7SL432P, RN7SL443P, RN7SL44P,
RN7SL570P, RN7SL638P, RN7SL748P, RN7SL761P, RN7SL776P, RN7SL785P, RN7SL788P, RN7SL810P, RN7SL832P, RN7SL847P, RN7SL849P, RN7SL851P, RN7SL88P, RNA5S17, RNA5SP18, RNA5SP228, RNA5SP229, RNA5SP243, RNA5SP265, RNA5SP324, RNA5SP33, RNA5SP338, RNA5SP346, RNA5SP394, RNA5SP436,
RNA5SP489, RNA5SP508, RNA5SP516, RNA5SP528, RNA5SP92, RNASEH1, RNASEH1-DT, RNASEH2C, RNASEK, RNASEK-C17orf49, RNF13, RNF138, RNF138P2, RNF14, RNF145, RNF149, RNF168, RNF186-AS1, RNF187, RNF19B, RNF217, RNF225, RNF227, RNFT1-DT, RNFT2,
RNMT, RNU1-100P, RNU1-124P, RNU1-134P, RNU1-149P, RNU1-17P, RNU1-29P, RNU1-64P, RNU11-2P, RNU12, RNU4-1, RNU4-27P, RNU4-28P, RNU4-42P, RNU4-45P, RNU4-59P, RNU4-61P, RNU4-72P, RNU4-76P, RNU4ATAC13P, RNU5A-1, RNU5B-1, RNU5E-4P, RNU5E-6P, RNU6-1,
RNU6-1011P, RNU6-1042P, RNU6-1074P, RNU6-107P, RNU6-1111P, RNU6-1208P, RNU6-1215P, RNU6-1246P, RNU6-1270P, RNU6-1289P, RNU6-1338P, RNU6-200P, RNU6-207P, RNU6-217P, RNU6-223P, RNU6-251P, RNU6-271P, RNU6-277P, RNU6-310P, RNU6-327P, RNU6-337P, RNU6-373P, RNU6-424P, RNU6-445P, RNU6-556P,
RNU6-562P, RNU6-662P, RNU6-695P, RNU6-710P, RNU6-753P, RNU6-801P, RNU6-820P, RNU6-909P, RNU6-90P, RNU6-925P, RNU6-931P, RNU6-953P, RNU6ATAC13P, RNU6ATAC32P, RNU7-1, RNU7-121P, RNU7-196P, RNU7-200P, RNU7-27P, RNU7-43P, RNU7-56P, RNVU1-14, RNVU1-15, RNVU1-22, RNVU1-26,
RNVU1-31, RNVU1-34, RNVU1-6, RNVU1-7, RNY3P11, RNY4P17, ROBO2, ROGDI, ROPN1L, RPEP5, RPGRIP1L, RPIA, RPL10A, RPL10AP4, RPL12, RPL13AP19, RPL15, RPL17P23, RPL17P28, RPL18A, RPL18AP13, RPL18AP6, RPL18P4, RPL19P8, RPL21,
RPL21P92, RPL23AP21, RPL23AP23, RPL23AP52, RPL23AP77, RPL23AP79, RPL27A, RPL27P5, RPL30P12, RPL30P13, RPL30P3, RPL31P37, RPL34P35, RPL36, RPL37, RPL37P21, RPL6P21, RPL7AP37, RPL7AP41, RPL7AP48, RPL7AP54, RPL7L1P21, RPL7P10, RPL9P14, RPLP2,
RPLP2P4, RPRD1A, RPS10P11, RPS10P12, RPS12P17, RPS13, RPS13P1, RPS15AP28, RPS17, RPS17P12, RPS19BP1, RPS23P5, RPS26, RPS27AP12, RPS27AP20, RPS29, RPS29P19, RPS2P14, RPS4XP16, RPS5, RPS8, RPSA, RPSAP39, RPSAP44, RPSAP48,
RPSAP61, RRAGB, RRN3, RRP1, RRP7A, RRP8, RSBN1, RSF1, RSPH3, RSPRY1, RSRC2, RTL10, RTN4, RTRAF, RUFY1, RUFY3, RUNDC3B, RUNX1T1, RUSC2, RUVBL2, RWDD2A, RWDD2B, RXFP2, RXRA, RXYLT1,
S100A10, S100A16, S100PBP, S100Z, SACK1A, SACM1L, SACS-AS1, SAE1, SAMD11, SAMD3, SAMD5, SAMSN1, SANBR, SAR1B, SARM1, SAT1, SAT1-DT, SAT2, SATB1, SAXO6, SAYSD1, SBF2, SBNO1-AS1, SBNO2, SC5D,
SCAF1, SCAF11, SCAMP4, SCAMP5, SCAND1, SCAP, SCAPER, SCARNA15, SCARNA2, SCAT1, SCD, SCDAL, SCIN, SCLY, SCMH1, SCML2, SCN1A, SCN9A, SCRIB, SCUBE1, SCUBE1-AS1, SDCBP, SDCCAG8, SDE2, SDF2,
SDK1-AS1, SEC11A, SEC14L1, SEC31A, SEC61A2, SECISBP2L, SECTM1, SEL1L, SELENOW, SEMA3C, SEMA3F, SEMA4B, SEMA5A-AS1, SEMA6A, SENP6, SENP7, SENP8, SEPHS1, SEPTIN10, SEPTIN2, SEPTIN7, SERAC1, SERHL, SERINC5, SERPINA11,
SERPINB1, SERPINB6, SERPINB9, SERPINE1, SERPINF1, SERPINI2, SERTAD1, SERTAD2, SETD1A, SETDB2, SETMAR, SF3A3, SFRP4, SFRP5, SFT2D1, SFT2D3, SFTA2, SFXN2, SFXN4, SGCE, SGF29, SGK3, SGO1, SGSM1, SH2B1,
SH2D3A, SH2D4A, SH2D6, SH3BGRL2, SH3BGRL3, SH3D19, SH3TC1, SH3YL1, SHARPIN, SHB, SHBG, SHKBP1, SHLD3, SHOC2, SHOX2, SHROOM1, SHROOM3, SIAH1, SIDT1, SIDT2, SIK2, SIL1, SIM2, SIPA1L1, SIPA1L3,
SIRT1, SKAP1, SKAP2, SKIC3, SKIL, SLAIN1, SLAIN2, SLBP, SLC12A2, SLC12A2-DT, SLC12A8, SLC12A9, SLC12A9-AS1, SLC16A1, SLC16A3, SLC16A5, SLC16A7, SLC17A2, SLC17A3, SLC17A5, SLC18B1, SLC1A5, SLC20A1, SLC22A24, SLC22A5,
SLC25A10, SLC25A12, SLC25A13, SLC25A16, SLC25A33, SLC25A36, SLC25A37, SLC25A38, SLC25A40, SLC26A11, SLC26A2, SLC26A6, SLC26A8, SLC27A5, SLC27A6, SLC29A1, SLC29A3, SLC2A4RG, SLC30A1, SLC30A10, SLC30A6, SLC30A6-DT, SLC31A2, SLC35A4, SLC35B4,
SLC35E2B, SLC35F5, SLC36A1, SLC38A1, SLC38A11, SLC38A6, SLC38A8, SLC38A9, SLC39A11, SLC39A13, SLC39A6, SLC44A2, SLC44A3-AS1, SLC45A4, SLC46A1, SLC46A3, SLC48A1, SLC4A2, SLC4A7, SLC50A1, SLC6A12, SLC71A1, SLC7A1, SLC7A8, SLC9A2,
SLC9B1, SLC9D1, SLCO1A2, SLCO4A1, SLCO4A1-AS1, SLCO6A1, SLEAR, SLF1, SLK, SLMAP, SLTM, SLX4IP, SMAD1, SMAD2, SMAD3, SMAD3-AS1, SMAD4, SMAD5, SMAD6, SMAD7, SMAP1, SMAP2, SMARCA4, SMARCAD1, SMARCAD1-DT,
SMARCAL1, SMARCE1, SMC5, SMCHD1, SMCR8, SMG1, SMG1P5, SMG6, SMG7, SMIM10, SMIM13, SMIM2-AS1, SMIM20, SMIM31, SMIM7, SMPD1, SMPD3, SMR3A, SMS, SNAP25-AS1, SNAPC3, SNAPC4, SNAPC5, SNAPC5P1, SNCAIP,
SNCAIP-AS3, SNHG16, SNHG19, SNHG32, SNHG5, SNHG8, SNORA1, SNORA24, SNORA75, SNORA8, SNORA80B, SNORD100, SNORD113-2, SNORD114-2, SNORD114-6, SNORD118, SNORD13, SNORD14, SNORD3J, SNORD48, SNORD55, SNORD60, SNORD90, SNORD95, SNRK,
SNRPA1, SNRPA1-DT, SNRPC, SNRPD3, SNRPE, SNRPEP8, SNTB1, SNUPN, SNX1, SNX10, SNX13, SNX16, SNX17, SNX19, SNX2, SNX25, SNX8, SNX9-AS1, SOCS3, SOD2, SOHLH2, SORBS1, SORBS2, SORBS3, SORT1,
SOWAHC, SOX12, SOX2-OT, SOX6, SP3, SP5, SP8, SPAG17, SPAG9, SPAST, SPATA1, SPATA20, SPATA22, SPATA7, SPATS2, SPATS2L, SPCS1, SPEG, SPG11, SPHK1, SPHK2, SPI1, SPIN4, SPINDOC, SPINK4,
SPINT1, SPINT4, SPIRE1, SPNS1, SPPL3, SPRED2, SPRING1, SPRY2, SPRY3, SPTA1, SPTSSA, SPTY2D1, SQSTM1, SRCAP, SRCAP-AS1, SRD5A3-AS1, SREBF2, SRGAP1, SRI, SRP9, SRRM2, SRRM2-AS1, SRSF2, SRSF5, SRSF8,
SS18, SSB, SSBP2, SSC4D, SSH2, SSR1, SSR4P1, SSTR5, SSTR5-AS1, ST13P9, ST18, ST3GAL2, ST3GAL3, ST3GAL6, ST6GALNAC4, ST8SIA1, STAG3L1, STAG3L3, STAG3L4, STAMBP, STAP2, STARD7, STARD9, STAT1, STAT4-AS1,
STAT5B, STAU1, STAU2, STBD1P1, STK17B, STK25, STK35, STMN1, STMN3, STN1, STRADB, STT3B, STX10, STX18, STX18-AS1, STX2, STX4, STXBP1, STXBP2, STXBP3, SUGCT, SUGP1, SUGT1, SUGT1P3, SULF2,
SUMF2, SUN3, SUPT16H, SUPT3H, SUPT6H, SUV39H2, SYCP1, SYCP2, SYCP2L, SYCP3, SYNE1, SYNGR4, SYNJ1, SYNPO, SYNPO2, SYNRG, SYPL1, SYT1, SYT8, SYTL2, TAB3, TACC2, TADA1, TADA2A, TAF10,
TAF13, TAF1D, TAF2, TAF9, TAFA2, TAGLN2, TAL1, TAMM41, TANC1, TAOK1, TAOK3, TAP1, TAPT1, TARBP2, TARDBP, TAS2R63P, TASOR, TATDN1, TATDN3, TAX1BP1, TBC1D10A, TBC1D12, TBC1D15, TBC1D16, TBC1D23,
TBC1D31, TBC1D4, TBC1D5, TBC1D8, TBC1D8B, TBCB, TBCD, TBCEL, TBCK, TBK1, TBKBP1, TBL1X, TBX3, TBX6, TC2N, TCAF1, TCAM1P, TCEA2, TCEA3, TCERG1, TCF12, TCF25, TCF4, TCIRG1, TCP11L2,
TDP1, TECPR1, TECRL, TEFM, TELO2, TEN1, TEN1-CDK3, TENT2, TEPSIN, TERF2, TES, TET3, TEX2, TEX41, TEX56P, TF, TFCP2L1, TFDP2, TFEB, TFF2, TFPT, TFR2, TGFBR3, TGILR, THADA,
THAP12, THEM4, THG1L, THNSL1, THOC1, THOC2, THOC6, THRAP3, THRB, THSD7B, THUMPD2, THYN1, TIA1, TIAL1, TIAM2, TIGAR, TIGD1, TIMM21, TIMM22, TIMM9, TIPARP, TIRAP, TJP1, TK2, TLCD1,
TLE1, TLE1-DT, TLE3, TLE4, TLE5, TLK1, TLR1, TLR6, TM2D2, TM2D3, TM9SF1, TM9SF3, TMCC2, TMCO4, TMED1, TMED5, TMED9, TMEFF2, TMEM105, TMEM106B, TMEM11, TMEM11-DT, TMEM115, TMEM116, TMEM120B,
TMEM123, TMEM127, TMEM134, TMEM141, TMEM143, TMEM14B, TMEM14B-DT, TMEM160, TMEM165, TMEM170A, TMEM170B, TMEM179B, TMEM186, TMEM233, TMEM245, TMEM250, TMEM260, TMEM38A, TMEM38B, TMEM39A, TMEM41B, TMEM43, TMEM45A, TMEM59, TMEM65,
TMEM69, TMEM70, TMEM87B, TMEM91, TMEM94, TMEM97, TMPO, TMSB10, TMSB15A, TMTC3, TMTC4, TNFAIP1, TNFRSF10B, TNFRSF10C, TNFRSF10D, TNFRSF19, TNFRSF8, TNIP1, TNRC18, TNRC6C, TNS1, TNS2, TNS2-AS1, TNS3, TOB2,
TOE1, TOM1L1, TOMM34, TOMM40, TOP2B, TOP3A, TOP3B, TOR1AIP2, TOR2A, TOR3A, TOX4, TP53, TPD52L1, TPM1, TPR, TPRA1, TRA2A, TRAF3IP2-AS1, TRAF4, TRAF6, TRAF7, TRAJ23, TRAK2, TRAPPC10, TRAPPC13,
TRAPPC14, TRAPPC3, TRAPPC8, TRAPPC9, TRGJP1, TRHDE, TRIB1, TRIB3, TRIM23, TRIM29, TRIM32, TRIM36, TRIM44, TRIM69, TRIM7, TRIP12, TRIP6, TRMT112, TRMT13, TRMT2A, TRMU, TRPA1, TRPC1, TRPM7, TRPV3,
TRPV5, TSC1, TSC2, TSC22D1, TSC22D4, TSEN15, TSEN54, TSGA10, TSLIG1, TSNAXIP1, TSPAN14, TSPAN4, TSPAN5, TSSC4, TSTD2, TTC1, TTC13, TTC16, TTC17, TTC19, TTC23, TTC3, TTC33, TTC6, TTC9C,
TTI2, TTLL7, TTN, TTYH1, TUBA1C, TUBB4B, TXLNB, TXNDC15, TXNDC9, TXNIP, TXNL4A, TXNRD1, U2SURP, U2SURP-AS1, U8, UBA5, UBAP2L, UBASH3A, UBB, UBC, UBE2D1, UBE2D3, UBE2DNL, UBE2E3, UBE2F,
UBE2F-SCLY, UBE2G2, UBE2H, UBE2I, UBE2M, UBE2N, UBE2O, UBE2Q1, UBE2Q2P13, UBE2R2, UBE2S, UBE2U, UBE2V1, UBE2V1P4, UBE2V2, UBE2WP1, UBE2Z, UBE3B, UBL4A, UBN1, UBQLN4, UBR1, UBR3, UBR5, UBTD2,
UCHL3, UCKL1, UFD1, UGGT1, UGGT2, UGT1A6, UGT2A3, UGT2B28, UGT2B4, UGT2B7, UICLM, UIMC1, ULK2, ULK3, UNC93B1, UNK, UNKL, UPF3A, UPF3B, UPP2, UPP2-IT1, UQCR10, URI1, UROS, USH2A-AS2,
USO1, USP1, USP15, USP20, USP3, USP3-AS1, USP32, USP34, USP34-DT, USP35, USP36, USP37, USP4, USP47, USP48, USP49, USP50, USP54, USP9X, UTP20, UTP25, UTP4, UTRN, UTS2, VAC14,
VAPA, VAT1, Vault, VAV2, VAV3, VCP, VCPIP1, VEPH1, VEZT, VILL, VIPAS39, VLDLR-AS1, VMA21, VN1R31P, VN1R37P, VPS13A, VPS13B, VPS13B-DT, VPS13D, VPS18, VPS33A, VPS37A, VPS37C, VPS37D, VPS45,
VPS4B, VPS50, VPS54, VRK1, VRK2, VSIG10, VTA1, VTRNA1-1, VWA7, VWA8, VWA8-AS1, WASF1, WASHC4, WASL, WASL-DT, WBP2, WDPCP, WDR13, WDR17, WDR20, WDR24, WDR25, WDR35, WDR37, WDR4,
WDR41, WDR43, WDR81, WDR87, WFDC10A, WHAMM, WIZ, WNK1, WNK4, WNT11, WNT5A, WRAP53, WRNIP1, WSCD1, WWC2-AS1, WWP1, WWTR1, XPA, XPO1, XPO5, XPOT, XPR1, XRCC6, XYLB, YAE1,
YAP1, YAP1P3, YARS1, YBX3, YIPF4, YIPF5, YJU2, YOD1, YPEL4, YTHDF2, YWHAB, YWHAG, YWHAQ, YWHAQP10, YWHAZ, YY1AP1, YY2, Y_RNA, Z82244.2, Z93241.1, Z93930.3, Z97198.1, ZBTB12, ZBTB14, ZBTB20,
ZBTB21, ZBTB22, ZBTB37, ZBTB40, ZC3H10, ZC3H13, ZCCHC2, ZCCHC24, ZCCHC4, ZCCHC8, ZCWPW1, ZCWPW2, ZDHHC14, ZDHHC17, ZDHHC5, ZEB2, ZFAND5, ZFAND6, ZFHX3, ZFP30, ZFP36L2, ZFP62, ZFP91, ZFPL1, ZFTRAF1,
ZFX, ZFYVE1, ZFYVE19, ZFYVE28, ZGPAT, ZGRF1, ZIC2, ZKSCAN3, ZMAT1, ZMAT5, ZMIZ1, ZMYM2, ZNF10, ZNF101P2, ZNF124, ZNF133, ZNF160, ZNF18, ZNF212, ZNF215, ZNF217, ZNF225, ZNF225-AS1, ZNF226, ZNF232-AS1,
ZNF239, ZNF280B, ZNF280D, ZNF282, ZNF292, ZNF296, ZNF318, ZNF335, ZNF337, ZNF33B, ZNF341-AS1, ZNF347, ZNF350, ZNF354A, ZNF354B, ZNF37A, ZNF37BP, ZNF410, ZNF43, ZNF431, ZNF436, ZNF436-AS1, ZNF444, ZNF490, ZNF500,
ZNF503-AS1, ZNF510, ZNF514, ZNF518A, ZNF568, ZNF56P, ZNF594, ZNF594-DT, ZNF608, ZNF624, ZNF646, ZNF652-AS1, ZNF653, ZNF66, ZNF667, ZNF668, ZNF669, ZNF672, ZNF703, ZNF705A, ZNF749, ZNF76, ZNF775, ZNF791, ZNF800,
ZNF821, ZNF839, ZNF84, ZNF84-DT, ZNF891, ZNF99, ZNG1A, ZNRF2, ZP3, ZRANB2, ZSCAN9, ZSWIM6, ZSWIM7, ZSWIM9, ZW10
